Organism: Homo sapiens
Source: miEAA, NPInter mature

microRNAs (11):
hsa-miR-1538 hsa-miR-502-3p hsa-miR-32-3p hsa-miR-657 hsa-miR-326 hsa-miR-4290 hsa-miR-188-3p hsa-miR-330-3p hsa-miR-888-3p hsa-miR-4324 hsa-miR-1236-3p

microRNA set: CLCN4
